# troglitazone

Organism: Homo sapiens
Source: DSigDB
Evidence: approved drug, ChEMBL activity

Targets (8):
- CYP2C19 (cytochrome P450 family 2 subfamily C member 19)
- CYP1A2 (cytochrome P450 family 1 subfamily A member 2)
- CYP2C9 (cytochrome P450 family 2 subfamily C member 9)
- NFE2L2 (NFE2 like bZIP transcription factor 2): Potency 21689.9 nM
- CYP3A4 (cytochrome P450 family 3 subfamily A member 4)
- ALOX15B (arachidonate 15-lipoxygenase type B): Potency 10000.0 nM
- CYP2D6 (cytochrome P450 family 2 subfamily D member 6 (gene/pseudogene))
- PPARG (peroxisome proliferator activated receptor gamma)
